Organism: Mus musculus
Source: Enrichr library Allen Brain Atlas
Set type: genes expressed above or below the brain average in a brain structure
Resource: http://www.brain-map.org/

Up-regulated or higher (301):
Aanat, Aass, Abca7, Abcc2, Abtb2, Adam19, Adamts10, Agpat3, Aif1, Angptl6, Ankrd35, Ankrd55, Ano2, Anxa4, Apcs, Aqp9, Armcx5, Asb11, Asb2, Aspg, Tat, Atp1b4, Aurkb, Awat1, Baz2b,
Bdkrb2, Bpifa3, C10ORF2, C11ORF70, C16ORF58, C16ORF62, C1ORF53, C20ORF195, C7ORF31, C8ORF74, C9ORF173, Cabyr, Calcb, Capn1, Casp8ap2, Cast, Ccdc34, Ccr6, Cd46, Cenpk, Cenpp, Chrnb1, Chrng, Cideb, Cln8,
Cndp1, Cops9, Cradd, Creb3l1, Cyp26b1, Cyp2r1, Dkk4, Dmrta1, Dnai7, Dnajb7, Dnmt3a, Dpysl4, Dtd1, Dusp28, Dynlt2b, Edem1, Efhd1, Eif4enif1, Elf4, Engase, Esyt1, Etv3, Evpl, Exog, F11,
F2rl2, Fam169a, Fam170a, Fam170b, Fbxo17, Fgf20, Fktn, Fmn1, Folr2, Foxi1, Frrs1, Frs3, Galnt12, Gba1, Gbx2, Gcnt3, Gemin5, Gfus, Ghrh, Gja8, Gjd2, Glra4, Gp2, Gpha2, Gpr157,
Gpr183, Gpr82, Gpx7, Grin3b, Gtf3a, H1f8, H3c8, Hars1, Hars2, Herc6, Hmx1, Hoxa2, Hoxb5, Hoxc4, Hoxd10, Hspb1, Iho1, Ikzf4, Il12rb1, Ing1, Irak1bp1, Irgm1, Itgax, Itpr3, Jkamp,
Kcna7, Kcng1, Kcnj14, Kcnj8, Kcp, KIAA1919, Kiss1, Klf1, Klhl15, Klhl25, Krt81, Nrl, Ldlr, Lgsn, Lhx5, Lims1, Lipt2, Lmo2, Lrrc34, Lrriq4, Ly75, Mall, Mapk12, Mat1a, Mc4r,
Med8, Cblif, Mlxipl, Mos, Mpz, Mrap2, Mrpl10, Mrpl19, Msgn1, Msh6, Msto1, Mtap, Myb, Myl12b, Myo1a, Ncoa4, Nfam1, Nfatc2ip, Nrf1, Nfe2l2, Nfkbie, Nod1, Nod2, Nodal, Myc,
Nox1, Nr1h3, Oaz2, Ociad1, Ocm, Olig3, Or10j5, Or13a1, Or13g1, Or2c1, Or2t6, P2rx6, Palb2, Pam16, Parp16, Patl2, Pax7, Pax8, Pcdhb2, Pcdhga2, Pcnx3, Pdlim2, Pfkfb1, Pigw, Pigx,
Pikfyve, Pkd1l3, Pla2g4a, Plcd4, Plk3, Polm, Pou4f1, Pou4f3, Pphln1, Prkab1, Prrx2, Prss42, Psma8, Ptpn18, Ptpn7, Ptprm, Ptprt, Rab32, Rarres1, Rbm4b, Rgsl1, Rims4, Rtkn, Sack1e, Samd3,
Sart1, Scn9a, Sdr16c5, Selenov, Sema4a, Sema5b, SERPINA3, Setbp1, Sh2d4a, Shh, Siah3, Sit1, Slc10a5, Slc11a2, Slc18a3, Slc22a15, Slc25a31, Slc4a8, Slc6a16, Slco1c1, SLCO6A1, Snx22, Snx8, Spint4, Srprb,
St8sia4, Stil, Sycp3, Tacr2, Taf13, Taf1d, Tas1r3, TAS2R1, TAS2R4, Tbx15, Tbx21, Tcfl5, Tent5d, Tex28, Thtpa, Thumpd2, Tigd4, Timm17a, Tmc4, Tmem160, Tmem54, Tmprss5, Tnni3, Top2a, Tph2,
Troap, Trpv1, Tsc22d4, Tshb, Tssc4, Ttc34, Tyms, Unc93a, Vrtn, Vsx2, Wdr81, Wee2, Wnt10b, Wnt2b, Wnt8b, Xpnpep2, Zc3h12c, Zfp341, Zfp503, Zfp511, Zfp618, Zfp654, Zkscan2, ZNF408, ZNF559-ZNF177,
Zp2

Down-regulated or lower (300):
1700024G13Rik, Acox1, Adipoq, Agap2, Agbl5, Ahsa1, Alas1, Aldh3a2, Ammecr1l, Anapc16, Anks1b, Ap3m2, Api5, Apip, Aqp3, Arcn1, Arfgap3, Armc5, Atad1, Atat1, Atg13, Atp6v0d1, Atxn7l1, Bbs9, Bcap29,
Bex4, Blk, Brox, Btg2, C11ORF30, C12ORF10, C1qa, C1qc, C6ORF141, C6ORF62, C7ORF43, Ca4, Card6, Cbx7, Ccnk, Cdc23, Cdh11, Cdk17, Cdk5r2, Chd3, Cilk1, Cirbp, Clstn3, Cnot10, Cnpy4,
Cntrob, Cog2, Col18a1, Commd3, Cpox, Csf1r, Ctdspl2, Ctnnb1, Ctsa, Cyc1, Cyp46a1, Dcaf12, Deaf1, Derl1, Dgkg, Dhx30, Dhx8, Dis3l2, Dnajc4, Dolpp1, Dvl1, Ebi3, Edc4, Eef1g, Elfn2,
Elmo2, Elp2, Enoph1, Enox1, Ereg, Esco1, Exosc10, Exosc7, Fam110a, Fam20b, Fbh1, Fbxo25, Fbxw11, Fkbp1a, Flad1, Flcn, Flot1, Fos, Fubp1, Fxr2, Gabra1, Gabrb2, Gamt, Gapvd1, Gas7,
Gga1, Galt, Gpr50, Gps1, Hcfc2, Herc1, Hnrnpk, Hnrnpl, Hnrnpu, Hspa2, Iffo2, Ift38, Il22ra1, Ilk, Inha, Isca1, Itm2b, Itm2c, Jph4, Kansl1, Katnal1, Kcnf1, Kcnj9, Kctd11, Kdm5b,
KIAA1324, KIAA1598, Kmt5b, Kri1, Lactb2, Ldha, Lemd2, Lin37, Lrp1, Lrrn3, Luc7l3, Lztr1, Macroh2a1, Madd, Man1a2, Mark3, Mast3, Mat2a, Matr3, Mau2, Med29, Mettl8, Mis12, Mlf2, Mprip,
Mpv17l2, Mri1, Mrps16, Psap, Mtmr4, Myt1l, Ncoa3, Ndel1, Nedd4l, Nedd8, Nell2, Nherf1, Nhlh2, Nlgn3, Nme7, Nono, Npepps, Nr2f1, Nsf, Nucks1, Nudc, Nudt2, Nxph3, Oaf, Oxct1,
P3h3, Pa2g4, Palm, Pank1, Parp8, Pcbp4, Pcdh1, Pcmtd2, Pdx1, Pdzd11, Pdzd4, Pea15a, Pes1, Pex3, Phf14, Pigyl, Pkm, Pla2g4e, Plagl1, Pmm2, Pnma2, Pomgnt1, Ppp6r2, Pprc1, Prokr1,
Psmc3ip, Psmd3, Pten, Ptk2, Ptprn2, Rab24, Rac1, Rbm34, Retreg2, Rhbdl1, Rhobtb2, Rictor, Rnase13, Rnasek, Rnf122, Rnf180, Rpl11, Rpl22, Rps15, Rps3, Rtl6, Rtn1, Sar1a, Sdccag8, Sdhc,
Selenom, Selenow, Senp2, Senp3, Senp6, Setd3, Setd4, Sfi1, Sh2d5, Sh3rf2, Shisa7, Sidt2, Slc13a5, Slc16a13, Slc17a9, Slc24a3, Slc25a23, Slc38a10, Snai1, Snd1, Snrnp70, Snx15, Sobp, Spats2l, Spcs1,
Ssr3, St3gal4, St6gal1, Stard7, Stk16, Sulf2, Syngap1, Sys1, Tafa3, Tagap, Tbc1d13, Tbc1d8, Tdrkh, Tef, Thrap3, Tm4sf5, Tmbim6, Tmed7, Tmeff2, Tmem132a, Tmem222, Tollip, Tpm3, Trafd1, Trappc9,
Trpt1, Tspyl1, Ttc5, Tubgcp5, Tusc3, Ube2h, Ubp1, Unc13b, Unc79, Usp4, Vmac, Vps33a, Vps37d, Vps52, Vti1b, Wdr26, Wdr5, Wipi1, Zbtb2, Zfand6, Zfp207, Zfp280d, Zhx2, Zmynd11, ZNF644

Set: medullary hindbrain (medulla)
